# retinal drusen

Organism: Homo sapiens
Source: Harmonizome dataset DISEASES Text-mining Gene-Disease Association Evidence Scores
Set type: disease
Association: gene-disease associations from automated text-mining of biomedical literature
Measurement: association by text-mining

OMIM mapping confirmed by DO. [SN]. (Human Disease Ontology, DOID_2569)

Genes (10):
- IMPG1 (interphotoreceptor matrix proteoglycan 1)
- CFH (complement factor H)
- BAK1 (BCL2 antagonist/killer 1)
- EFEMP1 (EGF-like fibulin extracellular matrix protein 1)
- ABCC6 (ATP binding cassette subfamily C member 6)
- CFB (complement factor B)
- COL4A5 (collagen type IV alpha 5 chain)
- ABCA4 (ATP binding cassette subfamily A member 4)
- CD44 (CD44 molecule (IN blood group))
- CD68 (CD68 molecule)
